Organism: Homo sapiens
Source: ChEA3 tissue library, osteoblast
Content: genes co-expressed with the factor in samples of this tissue

Co-expressed genes (300):
DDI2, USP38, ZBTB33, ZNF615, ZNF112, ZNF81, CMTR2, ZNF322, NUFIP2, PIKFYVE, FBXO30, ZNF134, EFR3A, TRAPPC8, ANKRD13C, SNRK, TNKS2, ZNF623, MTDH, TRAPPC11, ZNF354C, MED13, UBR2, PLEKHA8, ZNF510,
ARMCX5, ZNF613, ZNF75D, ZNF304, ZNF398, HECTD1, ASB7, IDE, KLHL9, BBS12, DICER1, ZNF45, ZNF491, TRIM4, MIA3, ZNF260, ATAD2B, AHR, PIK3R4, FRS2, SMAD4, ZXDB, MAN1A2, LCA5, TRIM13,
PLEKHM3, MFAP3, ZC3H11A, ECPAS, ZNF12, ARHGEF12, NAA30, SETX, ZFAND4, RBM12B, NSD1, SLC71A1, MKLN1, ZFP37, ATG2B, ZFYVE16, HMG20A, ZBTB11, ZKSCAN2, ZBTB10, KIDINS220, RANBP2, ZZZ3, EXOC8, CUL5,
ZNF132, ZBTB41, ANKIB1, DCAF17, PHF20L1, SPAST, BRD10, GSK3B, COG3, NCKAP1, DNAJB14, TASOR2, ZYG11B, ICE1, PTAR1, SKIC3, MACO1, RP11-113D6.10, USP24, ZNF776, TBCEL, USP34, PIGN, PARG, ZNF181,
SMARCAD1, ANKRD17, GPBP1L1, MIER3, TMCC1, SEC31A, PUM1, PDS5A, GCC1, CAMSAP2, NF1, ZNF329, ZFYVE9, ZNF17, ZKSCAN8, ZNF624, ZNF420, ZNF597, FECH, ANKRD50, TBC1D14, BTBD7, ZNF566, VPS50, SPECC1L,
ZNF436, LNX2, SMG1, GPATCH2L, IFT70B, WDR7, UBE4A, ZBTB40, TPP2, USP9X, SETD2, PDZD8, ZNF570, ATMIN, CYP1B1, CGGBP1, PIK3C2A, JMY, RIMOC1, MED23, TMEM184C, MAPK1, ZNF287, NOTCH2, CDH11,
ZRANB1, SPTLC1, ATF2, LMBR1, PRR14L, COP1, MSANTD4, INPP4A, LEMD3, SIKE1, ADSS2, LATS1, CASD1, ATR, ZFP30, RIPK1, ZNF548, RALGAPB, DOP1A, TM9SF2, ACAP2, ASH1L, MIB1, ZBTB14, EPC2,
TAOK1, ZSCAN31, RALGAPA1, EDEM3, ZMYM4, ZNF614, ZNF594, PDIK1L, ZNF24, USP45, PPP1R3D, ASTE1, BRAF, ELK4, ZNF236, KLHDC10, DHX29, HYCC1, LNPEP, LMTK2, GAPVD1, FBXW11, NIPBL, ZSCAN23, ARHGAP35,
SCAF11, TRAPPC10, LINS1, WASHC4, BNIP2, ZXDA, RNF180, ZNF30, LRRC37A16P, ZMYND11, IARS1, FHIP2A, POFUT3, ZNF227, ZNF658, ZNF800, ZBTB5, PSEN1, TMTC3, RBM41, ZNF671, ZNF140, CDC42BPA, ZNF551, CAPN7,
FARP2, KIAA0232, ATAD1, CFAP97, SPRED1, DSTYK, RB1CC1, RBAK, RAPGEF2, TOR1AIP1, RP11-64D22.1, CLTC, ZBTB34, MON2, ZNF214, ZNF148, OTULIN, TNKS, ZNF780B, ZBTB6, ZNF14, SRPK2, KDM5B, AFF4, DDX6,
ZSCAN29, MCC, STX6, NUDT16L2P, ZNF573, UBE3A, NAPEPLD, SLC30A7, SCYL2, RESF1, ZNF507, FAM185A, CSDE1, GJA1, CANX, ARHGEF11, UBR3, UBR5, PYGO1, POGK, VPS54, EXD2, MAP2K4, SP1, PRDM10,
ZNF658B, SEL1L, VPS26B, DPP8, SHPRH, RPS6KC1, NCOA2, BPTF, HIPK1, FBXO3, VPS13D, PPM1A, ZNF18, CAND1, ATRN, ZNF263, RNF139, ITSN2, DMXL1, ZNF41, ATXN7L3B, ARID2, ARFGEF1, URI1, ZSCAN32

Transcription factor: ZNF879 (zinc finger protein 879)
